TAX1BP3 (Homo sapiens): relations recorded in MSigDB transcription factor motif sets

TAX1BP3 has its expression controlled by LEF1; PAX4; PAX6; POU6F1; SP1; SPI1; TBP; YY1.